layer 1 of LPrP cortex
Mus musculus, Enrichr library Allen Brain Atlas

Set type: genes expressed above or below the brain average in a brain structure
Resource: http://www.brain-map.org/

Up-regulated or higher (301):
Abcb11, Abcg8, Acer1, Acvr2b, Adcy6, Adora2b, Afg1l, Aipl1, Alas2, Ambp, Ankrd60, Antxr2, Ap4e1, Apob, Apom, Astl, Atg12, Atoh8, B3gnt8, Bcl7c, Birc7, Bmp1, Bmp4, Bpi, Brpf3,
Btla, C12ORF50, C12ORF66, C19ORF67, C1ORF100, C1ORF174, C4ORF26, C5ORF52, Cables1, Calcrl, CALML5, Cpb2, Casp3, Cbl, Ccdc39, Ccne1, Ccr8, Cd19, Cdhr1, Cep152, Cep295, Cetn2, Chst9, Cidea, Cmpk1,
Cngb3, Cntn5, Commd10, Cox17, Cpa5, Crls1, Cry2, Cyp1a1, Cytip, Dhrs11, Dhrs3, Disc1, Dkk1, Dkk2, Dkkl1, Dlgap3, Dnajb13, Dnajc16, Dock3, Dpp4, Dtna, Dusp23, Dynlt4, E2f3, Efl1,
Egfl8, Egr4, Endou, Epha3, Ercc4, Ern2, Erp27, Espnl, Extl3, Fam120c, Fam163b, Fam3c, Fbf1, Fbxo34, Ffar2, Fgd2, Filip1, Fjx1, Foxn4, Fras1, Frzb, Fsd2, Fyb2, Fzd10, Gadd45g,
Galns, Gask1a, Ghdc, Gipc1, Glis1, Gnat3, Grpr, Gtf2h4, Hic1, Hilpda, Hipk4, Hmbs, Hnf1a, Hoxa4, Hoxb1, Hs3st1, Hspa1l, Htr5a, Ifit1, Ift52, INS, Irag2, Itga11, Itga2b, Itgav,
Kctd14, KIAA0101, Kiss1, Klk12, Klk5, Kng1, Krt20, Krt34, Lamc2, Laptm5, Lars2, Lmo1, Lonrf3, Lrfn4, Lrrc66, Lrrn4cl, Ly96, Map3k10, Map4k1, Mars2, Mas1, Mast3, Matn3, Mcm2, Mdc1,
Mep1a, MORC2, Ms4a13, Mtx2, Muc20, Mybph, Myh3, Myo3a, Myog, Nab1, Nat8b-ps, Ndst4, Negr1, Nlrp4e, Nlrp9b, Nmt2, Npbwr1, Npepl1, Nr0b1, Nrtn, Nt5c2, Nudt14, Nvl, OR2T8, Otud6a,
Otud7b, P2rx1, P2ry14, Padi4, Pcdhb14, Pcdhb4, Pcgf5, Pcgf6, Pcif1, Pcsk9, Pde4b, Pdgfa, Pdzrn3, Pex5, Phf21b, Pibf1, Pid1, Pik3ap1, Pkdrej, Pla2g4c, Plbd1, Plk4, Plxnd1, Pnlip, Pnmt,
Podnl1, Pold4, Polr2k, Ppfibp1, Ppm1g, Ppp1r15b, Prim1, Prmt6, Prpf39, Prr15l, Prss16, Prx, Ptn, Ptpn6, Ptprg, Ptx3, Qtrt1, Rab43, Rab9, Rapsn, Rbm22, Rfx2, Rgs14, Rnf138, Rprm,
Rrad, Samd4b, Scgb3a2, Scube1, Sec22a, Septin5, Sh3kbp1, Siral2, Slc17a4, Slc22a1, SLC22A24, Slc35a4, Slc35f2, Slc39a11, Slc60a1, Slc68a1, Slc6a19, Lat2, Slc9a4, Slc9a9, Snx18, Sox18, Sox6, Speg, Stx11,
Sult6b1, Synpo2l, Syt17, Tafa2, TAS2R10, Tas2r142-ps5, Tctn2, Tecpr2, Tfec, Tiam1, Tlx2, Tmem120b, Tmem247, Tmem35a, Tmem40, Tmod4, Tmprss15, Tnfaip3, Tnfrsf8, Tor1a, Tox3, Trip13, Trps1, Tshb, Tssk2,
Twist2, Txnl4b, Tyrobp, Tyw2, UGT2B10, Usp16, Usp21, Vangl2, Vgll2, Blm, Wrap53, Xirp2, Yeats2, Zbtb10, Zbtb2, Zbtb34, Zc3h12a, Zfand5, Zfp346, Zfp410, Zfp524, Zfp697, Zmynd15, ZNF280B, ZNF595,
ZNF777

Down-regulated or lower (300):
Aatk, Abat, Acadl, Ache, Acly, Acsl5, Acss2, Adam30, Adgrv1, Adipor2, Agbl1, Ak4, Akap12, Aldh1l1, Aldh5a1, Aldoc, Alg2, Amigo2, Ankrd24, Ankrd55, Anln, Anxa5, Arhgap12, Arhgef10l, Arhgef40,
Aspa, Atic, Atp13a4, Atp13a5, Atp1b3, Atp7b, Avil, B3galt5, B3GNT1, Bcan, Bcap31, Bend6, Ca2, Cacna2d3, Calb2, Capn2, Capns1, Caskin1, Cat, Ccdc38, Ccdc61, Ccl17, Cd151, Cd164, Cd46,
Cd63, Cd82, Cd9, Cdc37l1, Cib2, Cldnd2, Cmtm5, Col15a1, Cp, Cpxm1, Crebl2, Cryab, Cryba4, Crygd, Csf1, Csrp1, Ctif, Ctnna3, Ctsd, Cyp27a1, Daam2, Dcn, Ddx31, Dip2a, Dlec1,
Dnajc3, Dpysl3, Dsg3, Dtx1, Ece2, Edil3, Eef2, Eif3e, Elovl5, Elovl6, Emb, Eml2, Ezr, Fads6, FAM127A, Fam149a, Fgfr1, Foxj1, Fzd6, Gab1, Gatm, Get1, Gjb6, Glp1r, Glra2,
Glrx5, Glul, Gpr101, Gpr139, Gprc5b, Gramd2b, Grb10, Gria4, Grip2, Gsn, Gys2, Hcn4, Hdhd2, Hes7, Hjurp, Hopx, Hormad1, Hspd1, Hvcn1, Il10ra, Il17rb, Inpp5f, Iqsec1, Isca2, Isoc1,
Itga8, Itgb1, Itih3, Jam2, Jam3, Kcng2, Kcnh8, Kcnj10, Kcnj13, Kctd8, Khdrbs2, Kif13a, Kif5a, Klf7, Krt26, Lingo4, Lpar1, Lrig1, Lrpprc, Lsamp, Ltbp3, Lypla1, Maged2, Magee2, Map4k2,
Mc3r, Mcam, Micall2, Minar1, Mobp, Mog, Mrps15, Msto1, Mag, Mtm1, Nbas, Ndrg1, Ndrg2, Ndufs8, Nkain4, Nova1, Nrbp1, Nrp1, Nsmaf, Nt5c3, Ntn4, Olig1, Opalin, Or51a7, Or51s1,
Or52b4, Osbpl7, Osbpl9, P2rx6, P4hb, Pacs2, Pals2, Pank2, Pappa2, Paqr8, Pcolce, Pex16, Phactr4, Phldb2, Pias2, Pik3ca, Plcb4, Pld5, Plekhh1, Plg, Plod1, Plp1, Pnkd, Podxl2, Ppa1,
Prdx1, Mbp, Prkra, Prr18, Ptgds, Pmp22, Qdpr, Qki, Rab20, Rarres2, Rasgrp3, Rassf8, Rbl2, Rcan2, Rerg, Ret, Rimklb, Rassf4, Rit2, Rnf13, Rpl13, Rpl14, Rpl19, Rps11, Rps15a,
Rps8, Rttn, S100b, Sacm1l, Saxo6, Scarb2, Scg3, Scnm1, Selenop, Sema4g, Septin4, Serpinf1, Aig1, Sfxn5, Sh3bgrl2, Slc10a4, Slc15a4, Slc16a1, Slc25a10, Slc25a15, Slc25a34, Slc25a39, Slc32a1, Slc4a9, Slc7a5,
Smarcd2, Snapin, Sncg, Sntb1, Snx22, Sord, Spag4, Sparc, Spo11, Steap2, Taok2, Tbkbp1, Tcerg1l, Tcirg1, Tead1, Tektl1, Thsd7b, Tie1, Tmbim1, Tmem190, Tmem234, Tmem239, Tmem59, Tnrc6a, Tpcn2,
Tpd52l2, Tsc22d3, Tspan2, Ttk, Ttc1, Ttc4, Ttyh2, Txnrd1, Ube2j1, Ubxn7, Uck1, Ugt8a, Unc5b, Usp25, Usp40, Usp54, Vamp1, Vat1l, Vwce, Wnt2b, Wscd1, Zbtb40, Zfp689, ZNF566, ZNF726
